Transcription factor: HHEX (hematopoietically expressed homeobox)
Species: Homo sapiens
Database: ChEA3 tissue library, upper GI
Content: genes co-expressed with the factor in samples of this tissue

Co-expressed genes (300):
CD300LB, TNF, RP11-548K12.2, RNASE1, ADGRG5, RP11-101O6.2, FOLR2, CTC-563A5.4, LTC4S, SCB-64M4.1, MRPS36P1, TFEC, CCR5, FPR1, LYVE1, RP11-157G21.2, RP11-368M16.6, RPL13P2, VMO1, HPGDS, HSPA8P14, IL4I1, WDFY4, GPR183, CD86,
CSF1R, RNASE6, TYROBP, RP3-522P13.1, HCST, GPR171, CTD-2290C23.2, VSIG4, SIGLEC7, RCSD1, SCN4B, RNF144B, PLD4, EAF2, P2RY14, DOK2, LAIR1, KLHDC7B, HLA-DPB2, THEMIS2, MS4A4A, FCER1G, BMS1P13, STX11, RP11-297L17.6,
CD36, RP11-204K16.1, SLC46A3, KIF17, MS4A6A, FCGR1A, TLR1, ITGB2, FYB1, EVI2A, MS4A7, AC008759.1, HLA-DMA, ATP8B4, RP11-299J3.6, CXCR4, FMNL1, ATF5, OVGP1, DENND1A, ARHGAP25, IL10RA, AIF1, NCF1B, WFDC3,
IL15RA, LY96, EVI2B, GMFG, CYTH4, ASCL2, WAS, BHLHE41, TBXAS1, SRGN, NAT1, PARVG, RGS18, PTAFR, RP11-668G10.2, CYRIA, CCR1, PLEK, F13A1, C1QB, MED26, MAF, POU2F2, ARRB2, HAAO,
CST3, RP1-89D4.1, DPEP2, C1QC, RABGGTA, CDH23, PSTPIP1, SNX20, BMF, RP11-9J18.1, ARHGDIB, AC008074.1, OR7A5, PMS2P3, ADAM3A, IRF8, DPH6, C1QA, SPNS3, IFI30, MCUR1, ABCD2, CREM, GSAP, AL049794.1,
TNFRSF1B, RP11-429P3.2, RP11-229M1.2, WIPF1, PRDM9, BMS1P11, NCF4, CLPX, CYP21A1P, CREG1, ARHGAP9, PTMAP4, TNFSF12, LMO2, HLA-DMB, TCL1A, CORO1A, RETN, FCGRT, PLTP, LUZP1, ANXA2R, AMPD3, RP11-120B7.1, CCL4L2,
BMS1P9, MRC1, GPR34, RELB, HCK, MKRN2OS, IGFLR1, CD33, RGS1, RP11-632K20.2, ADAP2, DDIT4, CXCL16, CASS4, CCDC152, TLR7, SKIC8, PTPRE, CMTM3, RP11-359H3.1, EPSTI1, CDC42SE2, ZNF683, HCRTR2, ZNF124,
KPTN, HSPA2, MYO1F, LRRC70, GK, CHMP1B, RAP2B, LPAR5, RPL7P12, FTL, FES, KLF2, TNFRSF11A, FTH1, RPSAP8, UVRAG, CD4, PPP1R3D, CLDN19, WIPI1, TNFSF13, LPAR6, SLC35F3, RP11-477G18.1, LAPTM5,
AC107983.4, TMSB4X, GTF2H4, FAM135B, HLA-DRB1, FRMD8P1, PCDHA7, RPSAP15, FAM162A, PNP, NCF2, ZSWIM6, HACD4, DAB2, ATP6V0E1, SLA, CASP1, ZNF394, RP11-1223D19.1, CHM, PEX13, HBEGF, TMBIM4, CTD-2522E6.4, WDR91,
KLF3, NUP214, AD000671.6, UHRF2, SESN1, RPL29P28, DAP3P2, TMEM106A, AC079781.8, MEF2C, RP11-113C12.8, CBX3P5, RPL18AP14, UBA3, OXGR1, SDHDP1, TBCAP1, DSTNP2, AC008155.2, PRUNE1, ABI1, HESX1, OTULINL, ADPGK, RP11-477E3.2,
RP11-64D22.1, GNPTG, HERPUD1, RP2, GIMAP1, IER3, TMEM253, GPR82, LILRB1, SIDT1, MAPKAPK3, WHAMM, ZNF790, RP11-8L18.3, SLC7A7, AP000295.9, STOML1, FTLP3, TUBBP1, TPT1, GADD45B, INPP5D, DENND3, C3AR1, MZF1,
RP11-1166P10.6, RASL10A, TLR5, FAM78A, CDKN1B, CALHM6, RP11-428P16.3, EMB, ST8SIA4, MAFB, HSD17B1P1, RPS20P32, PPP4R3A, PRR14, SPDYE19P, RPL36P16, AC087650.1, CLIC2, PTPN6, APOC4-APOC2, RASA3, RP11-216N21.1, DUSP1, UBLCP1, CD68
